Organism: Drosophila melanogaster
Source: FlyEnrichr library GO Biological Process GeneRIF
Set type: genes linked to the term through PubMed papers that mention both

Genes (24):
Apc, Atg8a, Axn, cic, cnc, CSN1b, DCP1, Diap2, Dronc, fs(1)h, Hph, Hsp70Aa, Hsp83, Keap1, lncRNA:Hsromega, mir-190, nmo, Npl4, pk, S6KL, sima, Tak1, tkv, Ufd1

Gene set: proteasomal protein catabolic process (GO:0010498)
